PMC12448905-vlaf042_supplementary_data.pdf-107-NFE2L1_NFE2L1
Homo sapiens, Harmonizome dataset Rummagene Transcription Factor Associations 2026

Study: PMC12448905
Set type: transcription factor
Association: gene-transcription factor associations from automated text-mining of biomedical literature
Measurement: association by text-mining

Genes (64):
CIMAP1B NFIB NFKB1 NFKBIB NIN NIP7 NIPA1 NKX3-1 NLRP10 NME1 NME1-NME2 NOC3L NOG NOLC1 NOP14 NOP16 NOP2 NOP56 NOP58 NPAS2 NPAT NPB NR2C2AP NR6A1 NRROS
NSD2 NUDCD1 NUDT15 NUP107 NUP153 NUP155 NUP188 NUP205 NUP35 NUP50 NUP58 NUP62 NUP85 NUP88 NUSAP1 NXT1 ODC1 OGFRL1 OIP5 OLR1 ORAI1 ORC1 ORC6 OSBPL6 OSGIN2
OSMR OTUD4 OTUD6B P3H2 PA2G4 PAG1 PAICS PAK1IP1 PALB2 PANX1 PAQR4 PARP1 PARP2 PARPBP
